# miR-224-5p (seed AAGUCAC)

Organism: Homo sapiens
Source: TargetScanHuman 8.0
Method: default predictions from seed matches in 3' UTRs; a lower score predicts stronger repression

Members: hsa-miR-224-5p CAAGUCACUAGUGGUUCCGUU

Cumulative weighted context++ score -0.4 or lower (12):
- ZNF225 (zinc finger protein 225)
- H3-3B (H3.3 histone B)
- INIP (INTS3 and NABP interacting protein)
- NAP1L1 (nucleosome assembly protein 1 like 1)
- KLHL23 (kelch like family member 23)
- HOXD10 (homeobox D10)
- ZNF174 (zinc finger protein 174)
- SPPL3 (signal peptide peptidase like 3)
- ZDHHC20 (zDHHC palmitoyltransferase 20)
- ITM2B (integral membrane protein 2B)
- FRMD8 (FERM domain containing 8)
- CPNE8 (copine 8)

Score from -0.4 to -0.2 (98):
- AC011897.1
- ADAM10 (ADAM metallopeptidase domain 10)
- ADAM17 (ADAM metallopeptidase domain 17)
- AFF3 (ALF transcription elongation factor 3)
- AKIRIN1 (akirin 1)
- ANKRD40 (ankyrin repeat domain 40)
- AP005482.1
- ARK2N (arkadia (RNF111) N-terminal like PKA signaling regulator 2N)
- ARMCX2 (armadillo repeat containing X-linked 2)
- ASS1 (argininosuccinate synthase 1)
- ATP1B3 (ATPase Na+/K+ transporting subunit beta 3)
- AZIN1 (antizyme inhibitor 1)
- BMERB1 (bMERB domain containing 1)
- C1orf52 (chromosome 1 open reading frame 52)
- CCDC117 (coiled-coil domain containing 117)
- CCDC178 (coiled-coil domain containing 178)
- CCDC28B (coiled-coil domain containing 28B)
- CDK9 (cyclin dependent kinase 9)
- CDS2 (CDP-diacylglycerol synthase 2)
- CORO1C (coronin 1C)
- CREBZF (CREB/ATF bZIP transcription factor)
- CSTF2 (cleavage stimulation factor subunit 2)
- CYP24A1 (cytochrome P450 family 24 subfamily A member 1)
- CYRIB (CYFIP related Rac1 interactor B)
- DCP2 (decapping mRNA 2)
- DDX42 (DEAD-box helicase 42)
- DDX52 (DExD-box helicase 52)
- DUSP11 (dual specificity phosphatase 11)
- DUSP16 (dual specificity phosphatase 16)
- EGR2 (early growth response 2)
- EIF1AX (eukaryotic translation initiation factor 1A X-linked)
- ENAH (ENAH actin regulator)
- F2RL1 (F2R like trypsin receptor 1)
- FGB (fibrinogen beta chain)
- FUT9 (fucosyltransferase 9)
- GABRE (gamma-aminobutyric acid type A receptor subunit epsilon)
- GABRP (gamma-aminobutyric acid type A receptor subunit pi)
- GDF11 (growth differentiation factor 11)
- GGNBP2 (gametogenetin binding protein 2)
- GLRA3 (glycine receptor alpha 3)
- GNAI3 (G protein subunit alpha i3)
- GPC4 (glypican 4)
- GPM6A (glycoprotein M6A)
- GPR180 (G protein-coupled receptor 180)
- GTSF1 (gametocyte specific factor 1)
- HMBOX1 (homeobox containing 1)
- HMOX2 (heme oxygenase 2)
- HNRNPU (heterogeneous nuclear ribonucleoprotein U)
- HOXA5 (homeobox A5)
- ID3 (inhibitor of DNA binding 3)
- IL1RN (interleukin 1 receptor antagonist)
- ISM1 (isthmin 1)
- KDELR1 (KDEL endoplasmic reticulum protein retention receptor 1)
- KLLN (killin, p53 regulated DNA replication inhibitor)
- LYPLA1 (lysophospholipase 1)
- MAFF (MAF bZIP transcription factor F)
- MAFG (MAF bZIP transcription factor G)
- MINPP1 (multiple inositol-polyphosphate phosphatase 1)
- NOTUM (notum, palmitoleoyl-protein carboxylesterase)
- NR4A1 (nuclear receptor subfamily 4 group A member 1)
- NT5C1A (5'-nucleotidase, cytosolic IA)
- NUAK1 (NUAK family kinase 1)
- PANX1 (pannexin 1)
- PDCL (phosducin like)
- PHOX2B (paired like homeobox 2B)
- POGZ (pogo transposable element derived with ZNF domain)
- PRDX3 (peroxiredoxin 3)
- PSPC1 (paraspeckle component 1)
- PTX3 (pentraxin 3)
- RBM10 (RNA binding motif protein 10)
- RBM33 (RNA binding motif protein 33)
- RIOK3 (RIO kinase 3)
- RNF11 (ring finger protein 11)
- RNF144B (ring finger protein 144B)
- RNF38 (ring finger protein 38)
- RPRD1A (regulation of nuclear pre-mRNA domain containing 1A)
- SDC4 (syndecan 4)
- SH3BP5 (SH3 domain binding protein 5)
- SH3KBP1 (SH3 domain containing kinase binding protein 1)
- SLC25A12 (solute carrier family 25 member 12)
- SMARCA5 (SNF2 related chromatin remodeling ATPase 5)
- STIMATE (STIM activating enhancer)
- TMC7 (transmembrane channel like 7)
- TMX1 (thioredoxin related transmembrane protein 1)
- TRA2B (transformer 2 beta homolog)
- TRIM9 (tripartite motif containing 9)
- TRPC7 (transient receptor potential cation channel subfamily C member 7)
- U2SURP (U2 snRNP associated SURP domain containing)
- UBA2 (ubiquitin like modifier activating enzyme 2)
- UBE2G1 (ubiquitin conjugating enzyme E2 G1)
- UMODL1-AS1 (UMODL1 antisense RNA 1)
- UNC119B (unc-119 lipid binding chaperone B)
- USP3 (ubiquitin specific peptidase 3)
- WDR26 (WD repeat domain 26)
- WNT9A (Wnt family member 9A)
- ZBTB14 (zinc finger and BTB domain containing 14)
- ZNF207 (zinc finger protein 207)
- ZWILCH (zwilch kinetochore protein)

Score weaker than -0.2, or not scored (333):
ABCC1 ABHD10 ABHD2 ACER3 ACIN1 ACVR1C ADAMTS5 ADCY6 ADD2 ADRA1B AGRN AKT3 AMMECR1 ANGPT2 ANKRD12 ANKRD52 AP2M1 APBA2 APOOL ARFGEF3 ARHGAP21 ARHGEF12 ARMC10 ASB7 ATG13
ATL3 ATP11A ATP2B4 ATP8B2 AVL9 BAZ2A BCL2 BCL2L2 BRPF3 C15orf61 C19orf47 C1GALT1 C9orf85 CACNA2D2 CADM1 CASC3 CAST CBL CBX5 CBX6 CBX7 CCDC71 CDHR1 CEMIP2 CEP63
CEP85 CEP85L CHEK1 CHST3 CIP2A COBLL1 COLEC10 CR1 CREBRF CRKL CXCR5 CYB561A3 CYFIP1 DDX3X DENND5B DENR DESI2 DHX33 DIO1 DNAJC8 DNM1 DOT1L DPYSL2 DPYSL5 DR1
EFNA3 EHF EIF1AD EIF4E EIF4E3 EIF5 EMC7 EMX1 EPC2 EPHA2 ERI2 ESS2 EXOC5 EYA4 FAM217B FANCM FBXL5 FKBP14 FNDC5 FOCAD FOSB FZD5 FZR1 G6PC3 GDF5-AS1
GDPD1 GID4 GPN1 GPR173 GPR63 GRAP2 GRIN2B GRWD1 GTPBP2 HCN1 HECW2 HES5 HIPK3 HMGA2-AS1 HMGCR HNRNPC HNRNPF HOXA11 IGF2R IGFBPL1 IL18BP IL6ST ING2 INO80D INTS8
IPO7 IRF2BP2 KAT6A KCNH1 KCTD12 KCTD21 KDM2A KDM3A KDM7A KIAA0087 KIF23 KIF6 KPNA4 KPNA6 L1CAM LCOR LDB3 LGALSL LIMD1 LINC02875 LMBR1 LPAR5 LPP LRRC58 LSM5
MAF1 MAGI3 MAP1B MAPK8 MARCHF5 MARCHF9 MARCKS MBD2 MBNL2 MECR MED1 MFSD6 MGAT4B MGST3 MMS22L MPEG1 MREG MRPS23 MTHFD1 MXRA8 MYO5A NCS1 NEDD4L NFE2L3 NFIA
NHEJ1 NKX3-1 NME1-NME2 NME2 NOVA2 NPAS4 NR4A3 NRP2 NUFIP2 NUP153 NWD2 OCLN ONECUT3 OPCML OPHN1 ORC4 OTC OTUB2 OTUD4 PAK4 PBX3 PCGF5 PCMTD2 PCNX1 PCYT1B
PDCD7 PDE1C PDE8A PEBP1 PGM3 PHF12 PHLPP1 PHLPP2 PIK3C2A PIK3R3 PIN4 PIP4K2B PJA2 PLAG1 PLPP3 POU2F1 PPFIA4 PPIL4 PPIP5K2 PPP6C PRMT6 PRPS2 PRR3 PSD2 PSMC6
PTEN PTGIS PYGO1 QKI QTRT2 RAB10 RAD54L2 RALGPS1 RASA2 RASGRF2 RBFOX1 RBM18 RBM27 RELN RERE RPAP2 RPS6KA3 RRAGC RSPO1 SAP30L SAR1A SEC14L5 SEMA4D SENP2 SEPTIN3
SERPINB10 SERPINE1 SESN3 SETD7 SF1 SFPQ SHC3 SIK3 SKOR1 SLC12A5 SLC35H1 SLC4A4 SLCO2B1 SMAD5 SMARCD1 SMCHD1 SOCS5 SORD SP7 SPATS2 SPEN SPRING1 SPRY3 SRI ST3GAL6
STAU2 SUCO SUFU SUPT16H SYNGR1 SYT2 TBC1D30 TBL1XR1 TCERG1 THRA TMEM106B TMEM108 TMEM132B TMEM168 TMEM170A TMEM178B TMEM201 TOGARAM2 TOR1AIP1 TOR1AIP2 TPD52 TPK1 TPRG1 TRABD2B TRIM44
TSLIG2 TSN TSPYL5 TTC3 TUBD1 UBN2 UBQLN2 ULK2 UNC13A USP37 USP6NL VGLL3 VPS13B VPS35 WTIP WWC3 XPO5 XYLT1 YOD1 ZBTB20 ZBTB34 ZFHX4 ZKSCAN8 ZNF2 ZNF423
ZNF436 ZNF507 ZNF618 ZNF638 ZNF639 ZNF710 ZSCAN29 ZZZ3
